# spindle orientation defective early emb WBPhenotype:0000760

Organism: Caenorhabditis elegans
Source: WormEnrichr library Phenotypes WormBase 2018
Set type: genes associated with a phenotype

Genes (36):
- csn-4 (COP9 signalosome complex subunit 4)
- tgs-1 (Trimethylguanosine synthase)
- mel-26 (Protein maternal effect lethal 26;Protein roadkill)
- rfl-1 (NEDD8-activating enzyme E1 catalytic subunit)
- hmp-2 (Armadillo/beta-catenin-like repeat protein;Beta-catenin-like protein hmp-2)
- mbk-2 (Dual specificity tyrosine-phosphorylation-regulated kinase mbk-2)
- csn-6 (COP9 signalosome complex subunit 6)
- mom-1 (Protein-serine O-palmitoleoyltransferase porcupine)
- tba-2 (Tubulin alpha-2 chain)
- lat-1 (Latrophilin-like protein 1)
- tat-5 (Phospholipid-transporting ATPase;putative phospholipid-transporting ATPase tat-5)
- cdc-42 (Cell division control protein 42 homolog)
- dcn-1 (Defective in cullin neddylation protein 1)
- ZK858.5 (TM2 domain-containing protein ZK858.5)
- csn-1 (COP9 signalosome complex subunit 1)
- gpa-16 (Guanine nucleotide-binding protein alpha-16 subunit)
- mom-2 (Protein mom-2)
- mig-14 (Protein wntless homolog)
- csn-3 (COP9 signalosome complex subunit 3)
- gsk-3 (Glycogen synthase kinase-3)
- wrm-1 (Armadillo repeat-containing protein wrm-1)
- zyg-9 (Zygote defective protein 9)
- csn-5 (COP9 signalosome complex subunit 5)
- mig-5 (Segment polarity protein dishevelled homolog mig-5)
- tba-1 (Tubulin alpha chain)
- mom-4 (Mitogen-activated protein kinase kinase kinase mom-4)
- mom-5 (Protein mom-5)
- csn-2 (COP9 signalosome complex subunit 2)
- mes-1 (Protein mes-1)
- goa-1 (Guanine nucleotide-binding protein G(o) subunit alpha)
- skr-2 (Skp1-related protein)
- csnk-1 (Casein kinase I gamma)
- drsh-1 (Ribonuclease 3)
- ppfr-1 (Serine/threonine-protein phosphatase 4 regulatory subunit 1)
- spd-3 (Spindle defective protein 3)
- par-5 (14-3-3 domain-containing protein;14-3-3-like protein 1)
